# GPR153

Organism: Homo sapiens
Source: miEAA, miRTarBase mature

microRNAs (4):
- hsa-miR-132-5p
- hsa-miR-3116
- hsa-miR-335-5p
- hsa-miR-661
